Joubert Syndrome 27
Xenopus tropicalis, Alliance of Genome Resources disease annotations

A Joubert syndrome that has material basis in homozygous or compound heterozygous mutation in the B9D1 gene on chromosome 17p11.

Identifier: DOID:0110996
Synonyms: JBTS27
Parent terms: is a Joubert syndrome; is a intellectual disability
Evidence codes: IEA electronic annotation

Associated genes (1):
- b9d1 (B9 protein domain 1): implicated via orthology, IEA based on B9D1 (Hsa)
